Nijmegen breakage syndrome
Homo sapiens, Alliance of Genome Resources disease annotations

A syndrome characterized by chromosomal instability, microcephaly, growth retardation, immunodeficiency, cellular hypersensitivity to X-rays, and predisposition to cancer that has material basis in homozygous or compound heterozygous mutation in NBN on chromosome 8q21.3.

Identifier: DOID:7400
Synonyms: ataxia-telangiectasia variant 1; ataxia-telangiectasia variant V1; At-V1; autosomal recessive nonsyndromal microcephaly with normal intelligence; Berlin Breakage Syndrome; Immunodeficiency, Microcephaly, And Chromosomal Instability
Parent terms: is a autosomal recessive disease; is a syndrome; is a DNA Repair-Deficiency Disorders
Evidence codes: IAGP association of genotype and phenotype; IEA electronic annotation

Associated genes (1):
- NBN (nibrin): implicated, IAGP | implicated via orthology, IEA based on Nbn (Mmu)
